phosphatase binding
Mus musculus, miEAA, miRPathDB GO Molecular function mature

microRNAs (2):
- mmu-miR-675-3p
- mmu-miR-27a-5p
